# primary autosomal recessive microcephaly 31

Organism: Saccharomyces cerevisiae S288C
Source: Alliance of Genome Resources disease annotations
Evidence codes: IEA electronic annotation

A primary autosomal recessive microcephaly that is characterized by progressive small head circumference and poor overall postnatal growth and that has material basis in homozygous mutation in the CDK4 gene on chromosome 12q14.

Associated genes (1):
- CAK1 (cyclin-dependent protein kinase-activating kinase CAK1): implicated via orthology, IEA based on CDK4 (Hsa)

Identifier: DOID:0051074
Synonyms: MCPH31
Parent terms: is a autosomal recessive primary microcephaly
